Curated Gene Ontology annotations of one organism
Evidence codes: ISS sequence or structural similarity

mitochondrial inner membrane (cellular component, GO:0005743)
- MT-CYB (Cytochrome b): located in, ISS

Organism: Moschus fuscus
